Organism: Homo sapiens
Source: Enrichr library ENCODE TF ChIP-seq 2015 (part 1 of 2)
Set type: target genes near binding peaks of a transcription factor in ChIP experiments
Resource: http://genome.ucsc.edu/ENCODE/downloads.html

Genes (4840):
GALNT10, VKORC1, TNPO3, POFUT3, CDK16, E2F6, MT2A, TMUB1, IDH3B, CAAP1, H1-2, MRPS7, CHURC1-FNTB, DNAJC11, DLL4, POLD1, PIK3R3, RHAG, DDX10, PLIN3, CCDC80, GMFG, SEMA7A, BMS1P4, MTERF2,
ATP6V1G2, DRAM2, DNAJB12, AXDND1, ULK4, KDM1A, PTGR2, CDKL3, IER5, DRC10, ATP6AP2, SLC5A12, CDK4, LOC554206, SNRPF, SREK1, LOC100128682, HNRNPA1L2, ATP7A, MCUB, SLC35F2, SNRPB2, KDM4C, ZCCHC9, LOC100288846,
TPST1, TMEM147, TUBA1C, NDUFAB1, TCF12, ZNF629, ATG4C, ZNF366, RTL10, FBXO42, HAUS8, ANXA11, ARMC1, BPGM, MIR378D2, ERMP1, TMEM14C, LOC401588, PAN3-AS1, LOC100506713, NAA25, BOD1L1, MRPS18A, BUD13, TTC23L,
TOR2A, ITM2A, SCARNA2, FUT1, CDK6, SKA3, NUDT22, ZNF813, SEPTIN4, ENO1-AS1, NOA1, WEE1, TALDO1, ASPSCR1, ZNF740, SDR39U1, HVCN1, ZC3H15, PFKM, ASB8, LOC257396, MLF1, NUDT15, TFEC, CERT1,
RAD21, CXXC4, ZNF708, JPT1, HTT, MIR718, ATG14, KIAA1143, TUBA1B, MSH6, CFDP1, FRG1, SNHG11, S100PBP, LOC285972, SNX24, GCN1, RAB35, SLC25A27, USP5, CHRM4, PPP1CA, ERGIC3, ZBTB49, ARID3A,
ZMAT2, VCF2, COMMD9, MIR423, SLC25A45, BICDL3P, STK38, TCEA1, ARFGAP1, SNORD1A, MDM2, ARL16, THUMPD3, ADAM17, TMX1, RNF216, LACTB2, NTHL1, RNF41, PPP2R2A, RPL6, SEM1, NDUFA3, UBA5, MITD1,
ABCD2, MRPL9, DUSP21, ADAT3, RAB28, IBA57, AAMDC, ALDOA, RGS5, REEP5, OGG1, SNHG3, PCID2, LRRIQ3, UBE2Z, LOC100630918, LINC02716, MIR1307, CANT1, IRF3, NUDCD3, SAMD7, BBC3, MXD3, UFC1,
CDK9, PET100, DVL2, CALHM5, CLCN7, PAFAH2, NFKBIA, SNX3, DCUN1D5, C1QBP, TAF2, REPIN1, PPP1R12B, SNRPC, CCNT1, RSAD1, GOLGA1, ADAT1, RABGAP1, PYCR2, SESN1, SMG9, MYLIP, TOB2P1, SBNO2,
STIP1, ERP44, RRP15, TMEM179B, RPL21P28, VIPR1, ZNF600, POFUT1, MGC16275, TMEM223, TIGD1, LOC100505702, MIR3676, TMCO6, ASNS, ZNF24, THAP6, PAGR1, MIR4530, VPS26C, PARL, PAQR4, PHF21A, MAP4K3, TGFB3,
IKBKG, HLA-E, FKBP3, LOC100505549, TTI2, RAPGEF6, COPB2, SS18L2, ADGRD1, DYRK3, SMIM15, PLEC, CEP162, ACAD11, POLR1D, PEX19, CCT8, LTK, ZNF343, MAGT1, ABCA3, LOC645513, EDEM2, YBX3, PSMC2,
EBLN3P, GCFC2, DNAJC9, OSBPL7, SMTN, MIGA1, PRIM2, RTL8A, GIPR, SEC22A, MRPL39, NDUFS5, TBCE, CPZ, ZNF165, THOC5, DYNLL1, NUP93, HEPH, H4C5, TET1, CCT2, UBR7, NSMCE3, EVI2B,
MRPS23, CSTF2T, NR1I3, TCN2, SUPT3H, TUT4, IREB2, DIAPH3, SLC39A1, SNORA20, PRORP, EFTUD2, IFT88, ZNF226, PFAS, ZMIZ1, BTF3L4, RPL18, CUL4A, PDIA6, EWSR1, AK2, ZNF611, CCDC175, PET117,
ICAM1, KHDC1, MTCH2, REXO4, MEOX1, PAIP2B, LOC92249, DLST, PMS2P4, GALK2, CGB1, BCOR, CENPS, NFS1, HERPUD2, TMEM135, SSU72, UBAC2-AS1, PSMD3, WDR45, ZMPSTE24, PPP2R1B, RFK, RTF1, GPHN,
IGHMBP2, FANCD2, XRCC2, DAZAP1, CAV1, TMA16, ATIC, ZC3H18, ERMARD, CLPP, CISD2, WFDC10A, SNORA61, LRIF1, UBQLN1, MRPS25, COQ8B, SYCE2, FSBP, MYO1F, RRP36, DCP1B, RBM22, UIMC1, CCDC12,
TBL2, UBOX5, LOC100130880, BBS2, NXF1, CCDC13, EIF4E2, EIF2S3, SMU1, RAD1, PRPS1, ALG3, C19orf53, AARS1, STAG3L4, IMPACT, ZNF280C, SLC39A9, GSS, FN3KRP, ZNF687, MIB2, METAP1, CDK2, WT1-AS,
SETDB1, DDX27, DYNLT2, NFX1, LOC440335, NDE1, NRG4, WFS1, DTYMK, SEPTIN7P2, RPL11, GOLM2, NADK, SYDE2, CT62, HSD3B7, IGF1, RPL36A-HNRNPH2, SIRT6, MIR212, GTPBP10, SCN9A, THAP7-AS1, PGS1, DYNLT2B,
PEX3, ANKRD39, ZNF786, SREBF2, SMURF2, ZSCAN32, SYCP2L, MIR626, LOC144486, SNAPC5, TUBGCP3, ZNF75A, LIPH, CSTF3, PDCD7, NMNAT1, DENND1C, CFAP43, DDX24, SNORD116-12, PI4KA, FNTB, PIGX, CUTC, TSTD2,
RNF8, CYB561A3, ZFP69B, SLC25A39, KRT19, ZNF282, LOC100505678, MRTO4, GNAI3, LOC100506190, RNU12, POLR1G, MIMS2, COX8A, NOL10, UBE2D3, GCDH, LGR4, MAP4, PIERCE1, LOC100132356, CCDC138, ZNF25, BEST1, KRTCAP2,
KANSL3, HABP4, ZNF669, PRDX2, FANCL, ZNF28, NUSAP1, PISD, ARF1, AGK, MIR142, RSRP1, EIF4B, TMEM100, SLC25A40, USP11, MIR504, ZNF92, DUSP12, UCA1, SNRPD3, ZNF774, NUBP1, WDR41, EIF4A2,
COPG2, HNRNPD, RUSF1, DDX20, SUMO1, CIZ1, UROD, ZSCAN31, CDC42BPB, STAT2, MNAT1, HIP1, ACTG1, IL33R, RAB7A, THSD1P1, FPGT, SARNP, VTRNA1-1, ZNF417, DNPH1, UBE2T, IQGAP3, EZH2, FAM78A,
RABGGTA, NFATC4, ATG4D, SERP1, MIR570, SUPT7L, PDK3, HSPE1, TCEA2, MNX1, OASL, GFM2, TAF12, EIF2S2, C19orf44, DSG2, DDIT3, SMYD3, CCDC191, LOC100505894, CFAP57, CFAP141, ERBB3, MTHFSD, MIR4324,
HSPB3, SIRT7, STX12, RTN3, ATP2C1, ZNF324B, MZT2B, THRAP3, YTHDF3, LOC441666, MAVS, LOC100133957, CC2D1A, SIL1, POLR2L, ZNF670, CCL17, MRM1, DMAP1, RWDD2B, IFITM2, LOC100506207, SUMO3, ARPP19, UQCRFS1,
SCAMP2, BTNL8, ERCC8, MRFAP1L1, SEC31A, LOC641298, SF3B1, TPR, DCTN1, MBOAT7, SNORD111B, PARPBP, MPZL3, CALCRL, PEBP1, RPSA, PSENEN, THUMPD1, EFHD2, HINT3, GP6, TADA1, LOC728558, AP4B1, NFKBIB,
SNORA21, INO80C, TRIM13, CAGE1, AURKA, KASH5, EBNA1BP2, HAUS1, PEX10, VPS33A, PMS2, SNRPA, PDS5A, EXOC3-AS1, LOC100129858, BTN3A2, LEF1, TLR6, NUCB1, MLEC, PCDHB7, LZTFL1, RPL24, USP37, TEF,
ENKUR, COG7, ERGIC2, RDH11, MIR148B, KIF11, GOLGA4, ATF1, ATG13, FDX2, SOCS2, MOCOS, ZMYM3, RPP40, TRMT61B, H6PD, CRYM, PLOD1, TRIM45, KIAA0825, AFG1L, PLEKHA1, SUMO2, TPD52L2, GTF2H3,
HNRNPH1, ABLIM3, EIF2B2, LOC100131551, RAD18, RASA2, RPH3A, MOK, UCKL1, SCAND1, ABCB10, BCAP31, PPIE, IRAK2, CBX3, LANCL1, HEMGN, UBE4A, MED17, LRATD2, MIR3193, PPM1K, GARS1, MACROD1, UBAP2L,
UCHL5, ADK, RADIL, UNC13D, WDR3, MORC3, MCL1, BRCA2, CEP44, CEP85, ZNF48, MLH1, DPCD, PPIH, RIT1, LYZ, DSCR4, H1-10-AS1, CUL9, NGRN, DCAF8, ETFRF1, SLC12A5, RARS2, ING4,
BCO2, ADIPOQ, MICAL1, FBXO24, HTR3A, BLOC1S3, LOC285375, LOC254128, COG1, OTUD7B, SLC75A1, CYP4F3, WDR18, TIMP1, NOD1, ST6GALNAC1, BACH2, METTL16, KGD4, AKT1S1, PRELID3A, PRDM10, ZNF696, DPEP1, DNAJC8,
MAPDA, F2RL3, PPWD1, CCDC102B, SNX14, ING1, OIP5, LOC100506810, CFAP96, THEM6, FGFBP3, TFDP1, LZIC, TMEM143, MIR22, MGAT4B, DNAL1, ABHD11, DNAJC27-AS1, ZNF236, IFT52, UQCRC2, STEAP1, PPP6C, ALKBH7,
SNX17, LRRCC1, SLC35B4, ABCF3, QSOX1, HUS1, MTHFD1, CCR4, KAT5, ZBBX, SLC9B1, DUSP1, SPOP, CACUL1, KAT7, DNAJC17, STIM2, RBAK, ZNF74, RAD51, PLEKHM3, ABCB6, ZP3, VMA22, GK5,
RILP, TUT7, ZNF197, APRT, MIS18A, NOP16, PHC3, GORASP1, SGMS1, MFN2, GZMM, DBR1, EBAG9, MRPS15, TRUB1, KLC2, FANCA, RNF19A, HSPA4, TMEM50B, RPL36, ZNF714, CMTR1, BDH2, HAUS2,
FDXACB1, TFG, LOC100506963, CISH, TMEM175, SNORD96B, PSPC1, ARMCX3, KCTD18, CARINH, TBC1D5, ZSCAN12, BBIP1, TMEM234, THAP7, POLR2K, SNAPIN, TTLL4, NDUFS7, CDC6, TTC28, MKS1, H2BC5, RFX1, RAVER1,
CCDC152, CYFIP1, HSP90AB1, MIR4754, MAP1LC3B, LOC100131434, MTFP1, LOC440117, PMPCA, ATF6, ATAD5, LOC386758, ORAI2, PXK, LENG8, IL17RC, PRECSIT, CELF1, TIMM13, PRMT7, DDAH2, HDAC1, TIMM8B, NONO, RALB,
AHSA1, MSH4, CDC23, ZKSCAN5, EMP3, ILK, RIOK1, CCDC116, MEF2A, NAGLU, FAM168B, ZMYM5, JUN, MANBA, PTPDC1, PPP1R13L, GPATCH2L, POP7, HNRNPA2B1, PRPF38A, MICOS10-NBL1, NDUFB9, MPC2, FAAP100, NUDT17,
LCLAT1, CEP250, HACE1, FBXL6, CLNS1A, ZNF473CR, TMEM156, KAT6B, CDK7, IFIT5, ZNF700, SLC9A8, GGA1, NIF3L1, ORC5, PROSER2, PMEPA1, ZNF701, PCGF5, BATF, MIR4423, TRAPPC2, LOC100131564, LOC645212, TMEM186,
CCDC186, TTC13, LOC728752, GUSB, CGRRF1, LAMTOR4, POP4, GULP1, ACP2, FCGR2A, TRMT2A, GMPPA, GHDC, FUS, CTR9, TBC1D12, IFT122, CHURC1, TRNAU1AP, EPCIP-AS1, TXN, C2CD2L, ABHD18, ZNF182, HM13,
LOC100506233, UBB, TAPT1-AS1, SLC35F6, FABP5P3, LOC100131733, LSS, BRCA1, ANAPC7, RAF1, UBE2H, TOLLIP, SDSL, ERCC4, RRM1, RBM23, MROH8, RPL23, ELAC1, SMG8, RUVBL1, BECN1, MGC16703, NSUN6, HELZ,
LOC100507501, UMPS, RNGTT, DDX42, BUD31, VBP1, VRTN, USF1, PDAP1, USP36, NPAT, SF3B2, NLE1, PCDHB3, CRYBB2P1, PXN, TAC1, POLH, CD207, VIRMA, NDUFB10, FAM220A, ALOX5, EAF1, TCN1,
UBXN8, AP5S1, PRKCI, SPNS1, ADGRF3, NAP1L5, MRPL42, AIFM1, SLC37A4, CCDC121, CABIN1, IKBKB, ZNF846, TTC4, CTPS2, LOC389043, TOMM20, TMED4, TSNAX, SLX9, MIR563, TMBIM6, FUCA1, INTS10, ZC3H14,
SCD, CYBA, DTL, RNF141, AARS2, SRCAP, ANKRD18DP, RPS4X, CFAP74, WFDC3, SLC25A53, IL40, PCBP1, SAE1, BTBD19, ZNF619, ANKRA2, ZSCAN25, RGP1, RPS10, MAP3K6, PLAUR, LARS1, RECQL5, GID4,
RNU4ATAC, SLC30A5, RPL35A, IKZF3, U2AF1L4, ITGAX, ZNF544, CNST, ZNF451, AKAP17A, SKAP2, DYRK1B, CDHR4, RPTOR, CCDC50, H4C9, CALB1, CARD8, DSC2, STX7, STK16, ASF1B, ACTL6B, ARID1A, ZNF384,
SLC25A21, SFT2D1, ZNF443, CPSF1, ZSWIM3, GLB1, ENOX2, OLMALINC, ZNF593, CECR2, TK2, TIPE2, TOP3B, ARL4A, HBS1L, FCRLA, ORAI3, RPL38, CCT3, ATP8A1, GNB1, DEPTOR, RGL2, MDP1, ATP5PD,
COMMD1, RINL, ZNF493, GSPT1, KLHL10, LBX2, TMEM39A, DPH6, SUN1, TMEM79, HEBP2, DEPP1, CAMTA2, RNF187, SAFB2, KRT10, DIAPH1, ANGEL2, PRPSAP1, TATDN1, EDARADD, BCL2L2, BNIP1, MAPK7, TEFM,
ANKRD37, PDLIM1, B3GALT4, GTSE1-DT, GALNT4, HOXB9, FAM120B, NEK8, SLIRP-OT1, MCEE, NCR3LG1, G3BP1, PAFAH1B3, CPSF2, CARD8-AS1, RNF130, PRADC1, EFNA4, SFXN4, CENPH, SEC61B, BRAF, TK1, RNF145, PATZ1,
RABL2A, HSPA9, HNRNPUL1, OR9G1, SCPEP1, IFT43, TRAPPC3, CLK1, TSKU, NDUFA11, YY1AP1, NDUFC2, LOC648691, CZIB, FPGT-TNNI3K, RAB5A, APTX, TMEM87A, COQ3, LRRC42, ARHGEF40, ZNF239, CDADC1, MAP1LC3B2, ARFGAP3,
LSM10, HYAL3, LOC100506844, RFC1, SSRP1, LOC100270746, MRPS14, VPS72, SAAL1, PLEKHB2, ADPRS, SNX30, C6orf52, MRPL1, WDR83OS, ACOT9, FAF2, COQ7, GALNT11, SSNA1, NME7, PSME3, FARSA, IQGAP2, MRPS31,
VPS11, TMED2, HARS1, TRPT1, ZNF764, PTAR1, COPS5, RBSN, CBX2, BEX5, CSDE1, STMN3, ISCA1, RBM12, TMEM165, SETD7, ATG101, OR7C1, DYNC2LI1, VAPA, RHEBL1, MED26, SRSF1, POLR2I, LOC100507217,
PPP1R3E, MRPS21, CALM2, NOL9, MIR1181, MMP15, ZNF595, LRRC57, FBXO9, RAD9A, HMOX2, GATC, SPTA1, ZYG11A, TNFRSF1A, RBM17, SNAPC3, UBE3D, NOCT, IFT140, IFT20, MIPOL1, MIR4435-1, POC1A, PDRG1,
EBPL, GON7, PNPT1, DCTPP1, PFKFB3, CIRSR, UBA7, NOAZFP, RPL8, GALM, PROSER3, FAM241B, B4GALT7, CD55, SRFBP1, C9orf72, AAR2, ZNF219, FZD4, GDPD1, DUS1L, H2AC8, AGL, SAMD9, GFOD3P,
ATP6V0D1, PRKRIP1, MED30, FFAR1, ZNF441, SMAP2, SERAC1, MCAT, POLG2, RFC5, UBE2J1, CYP46A1, CTSD, P4HTM, LOC100507564, LRG1, NEU1, BICRA, PDE12, CEP68, PDE6D, ACTR1A, CORO1C, PSMA6, NEIL2,
LMCD1, MED24, YY1, TLCD1, SYT3, ARIH2OS, DUSP14, GOPC, NFYA, LINC03033, TM7SF2, CCDC142, DGAT1, UBL5, GTF3C5, SNHG8, NAGK, LINC-PINT, CENPS-CORT, ZNHIT3, ZDHHC9, SLC49A4, XPO5, MED15, NKAPD1,
AQP10, TM9SF3, HAUS5, CHTOP, WASHC2C, UNK, PARK7, PTCH1, CES4A, PELP1, BCLAF1, ARHGEF15, TOMM70, LINC00482, ARSK, FAM229B, TRIM59, UTP11, WARS2, MAP3K8, IPO9, RNFT1, CCDC47, LOC728613, TGM5,
MST1, KRT28, ZNF780A, VSIR, ZBTB4, FANCG, STX16-NPEPL1, RMC1, FLT3LG, MAF1, H3C1, DEDD2, MUS81, DLEU1, KLHL27, UNC119B, MMP19, LOC100506866, IER3, STK36, IFI6, ABCA11P, SIGLEC10, ATP5MF-PTCD1, SNORD55,
ARHGAP1, MIR3121, PTPRC, MGAT2, WIPF2, DNAAF2, WBP4, POLB, RBP5, HBBP1, TMX2, RSL1D1, LOC100132774, CCRL2, ANPEP, PUM1, PTTG3P, LINC00221, TMT1B, LRRC2, ARRDC2, PMF1, CGGBP1, PEX11G, SLC38A6,
ARB2A, DOCK4, ZNF30, TADA3, RPL37A, SLC25A38, GLMP, GMFB, OSGIN1, RBBP8, GIPC1, RPS6KA5, ZFHX2, PUS3, TRIM4, GOSR1, C15orf61, DDX18, KCTD16, RCC2, FLJ32224, RTL8C, NSUN3, EPN1, RNF125,
NEK7, TMEM150B, CSNK1D, ACAD10, LOC100505478, SNAR-C3, NCBP3, ZCCHC8, DBF4B, TOPBP1, CUL7, BORCS7-ASMT, PGAM5, ZNF408, TENT2, CARS1, TECPR2, ANKS1A, PTRH2, HS3ST3A1, RPS6KB2, ADH5, KLHL11, SNAR-G2, SEC23IP,
PHACTR4, RPL5, CTH, ERCC6, HAX1, FAF1, TCTA, RIOK3, MATK, EMD, TSG101, NEMF, ZNF513, CD274, TRMT13, COMMD3, ARFGAP2, RTCB, BBS10, DSTYK, NAT9, CDNF, FDPS, NCEH1, NDUFA2,
G0S2, DOLK, SLC35B3, ZNF430, WDR27, DNAJC2, FBXO34, RPL10A, WFDC10B, SF3B5, LOC100505783, PEMT, ZBED8, UBXN6, ATXN2, KDM5A, HSD17B11, BSDC1, EIF3G, KIF18A, SPECC1, ISOC2, PRF1, ZBTB21, NBR2,
RPSA2, CYB561D1, ST20-MTHFS, ZFYVE26, DPM1, SACK1A, DENND1A, DZIP3, POLR1F, MAPK8IP1, SNHG32, CWF19L2, N4BP2L2, CTU2, APOBEC3D, EIF2D, LOC643339, COG8, JOSD2, ZNF616, YBEY, RTTN, CDK5RAP1, FASTKD1, KLHL6,
ELP2, CCDC8, S100A13, DCAF7, LYSET, ZFP1, NSUN5, RPS26, RDH13, ATP6AP1, SLC25A20, HAT1, RPL39, TAF6, RPL36A, RNF121, ZNF684, SHC1, RRP1, RPS19BP1, ACTMAP, PHOSPHO2, P4HA2, ABCA8, GCC1,
ZBTB17, PIGK, ZWILCH, PPP2R3C, PTMA, GTF3C6, H2AZ2, NDUFA9, KLHL4, XPNPEP1, ELP3, RFWD3, SFXN2, MAPKAPK3, ECH1, LYL1, BCKDHA, INTS4, TARS2, BOLA3-DT, NSA2, DOLPP1, ZNRD2, MCTS2, ULK1,
MIR330, SPAG17, CUL2, MED18, B3GNT2, CDC45, HADH, BLOC1S5-TXNDC5, VPS28, POLR1H, PAF1, SPOCD1, IQCH, OGT, VDAC2, SMARCA5, GPR180, PMF1-BGLAP, CCDC34, MARK3, CWC15, ZNHIT1, CSTF1, KICS2, BCL6,
RANBP2, POLR1C, DCLRE1A, ZNF321P, MAN2A2, MYG1, RAB11A, ZNF791, MTR, HMGCR, MRPL38, PEX12, SNORA24, RAB5IF, ENO1, LOC100379224, NAA38, FBXO8, IDS, RB1CC1, USP3, TXNL1, SH2D2A, STEAP1B, CARD6,
LMAN1, TTC8, TSPAN4, LOC147727, ZCWPW2, GEMIN5, BBS5, ECD, TMEM214, IFT25, LOC401052, TIGD7, FYRD1, SNRNP35, ZNF93, CDKAL1, COIL, NANP, OXR1, DAZAP2, SNAP29, ST7L, WASHC5, KLHDC10, GATB,
HMGA1, TMEM91, KHDRBS1, CFAP298, MRPL21, H4C8, F11R, AKT2, SFXN5, FAM8A1, MIR376A1, ABCB7, RPLP0, SLC7A5, TRAPPC4, TUBD1, RPL19, DNAJB2, TCP1, KPNA3, COP1, GNPDA1, KRT8, C9orf78, RSBN1,
THEM4, GGCX, ISG20, SETMAR, ACTN1, SELPLG, DUSP11, MTMR10, KRABD5, RAD54L, CBX8, ZCRB1, FGFR4, TXNRD1, FXN, TTC7A, GNL3L, ZNF474, ACTR6, EXOC7, LOC100292680, AFG2A, SASS6, MMS22L, LOC100506025,
SYS1, CCNI, ZNF485, FLJ36000, KLF1, NIPSNAP3A, MIR3667HG, ABCA7, TPP2, TXLNA, PLA2G2D, COX14, CTCF, PGBD2, SELENOI, PCK2, RCC1L, CD80, ATP6V1H, EIF3K, CREB3L4, TSN, MAP3K1, MIR3917, WRAP53,
MYO18A, MAD2L1BP, LSM6, TMEM120A, CNOT4, ISL2, KIAA1328, LOC728743, HMGCL, TFPT, EIF3I, EID2, NCAPH, FAHD1, PCSK9, IK, RPS2, PPFIA3, LOC653653, SUDS3, ZNF414, CCDC106, YME1L1, CEP164, HARS2,
PTP4A2, CIAO3, OAZ1, LOC100289341, PHB2, PPT1, GLCCI1, UPRT, GINS2, VCF1, LOC647323, UBR1, DXO, FOSL1, H4C3, GTSF1, CYB5R3, BZW2, PIGW, CTNNB1, SNORD38A, PSMD1, STYXL1, ASCC2, CHID1,
NDUFAF7, MCRIP2, DIP2A, URB1, MRPL50, ANKZF1, SLC39A8, M6PR, TRAF5, ZNF839, BOD1, DR1, UBXN4, ERAL1, NUF2, ATM, DAP3, FADS1, MRPL40, POLR3A, ANTXR2, B4GALNT1, DPY30, PIK3C3, DPY19L4,
SNRPG, STEEP1, SNORD35B, KIF20A, TUSC3, PSTPIP2, ZNF304, C16orf95, IMPA1, CATSPERG, PRKCSH, LOC388796, YIPF5, USP15, LYRM1, COXFA4, RCHY1, LIN52, KCNH4, ZNF585B, CHCHD3, FAM32A, DCAF6, MRPS27, TXNIP,
TAF6L, LOC283089, LRCH4, CABLES1, NXT1, CFAP119, LAPTM4A, SENP2, GJC3, COPS9, SP5, MAPT, EFHC1, TELO2, CENPK, MIR4515, S100P, BRD9, IER2, PSMC1, LOC100132273, MIR3678, CCM2, GUSBP1, NSRP1,
KMT5A, RAB10, TOE1, ARF4, VRK3, UQCC2, SRRT, CCDC57, LCP1, SIKE1, ICA1, LOC283624, ZRANB3, LOH12CR2, ZNF225, EP300, SLC30A6, SEC16A, VPS16, C9orf85, KLHDC4, BCAS2, TMEM203, LOC100129726, ABCD1,
FLYWCH1, SNHG10, LAX1, CDK5RAP3, CHUK, BABAM1, MB, GORAB, TLE3, LRRC61, LOC387895, STRADA, OIP5-AS1, VTRNA1-2, KIAA1586, C8orf44-SGK3, NUP50, RNPS1, IFIH1, ZNF776, HIPK1, TMEM131L, CCNH, MIR4766, XRCC4,
GTF2F1, MFAP1, ZDHHC17, LINC02860, TMEM37, CCDC22, PREPL, CAPZA1, SERPINB1, ZNF281, DNM1L, GEMIN2, SLC31A2, ZDHHC4, PAN2, ANP32E, LOC284440, JAGN1, POLR3K, EPHX2, SBDS, SLC50A1, MRTFA, TICRR, ATP6V1D,
GIN1, TBCC, UBA2, DNTTIP2, STIL, PCNA-AS1, C2orf69, ACAT1, YTHDC1, MIR4276, MAGEA12, MCOLN1, ALS2, ITGB1BP1, NFKBIL1, ARHGAP33, GMIP, FTH1, ORC3, ARFIP1, MAU2, NCSTN, PIGO, USP30, HINFP,
LARGE2, TLR5, XYLB, PSMB1, PRKAB1, TARS1, ADD2, CNOT8, LINC01816, EMC3, ZMYND8, TMEM256-PLSCR3, ZNF542P, DNTTIP1, DYNLT4, CTDSPL2, UTP6, FUT2BP, NEK1, GTF3C3, LOC147804, NDUFB6, HELB, G3BP2, H2AC21,
U2SURP, MCRS1, RAB11B, RAP1A, KIF4A, C4orf46, STAMBP, MKKS, VWA5A, MPV17L2, DDX51, CRY1, HNRNPR, HOXB6, PRDM10-DT, EPCAM, RAB30, UBFD1, UPF2, RPF2, MYB, MBD2, ESR2, CHLSN, MTX2,
NAT14, SNORA51, DRC4, UQCRQ, CAMKMT, S100A1, PLA2G3, ZNF563, STXBP3, LOC100507401, ALDH2, ARMC5, MRPS5, ACVR2B, CCDC59, FIP1L1, ZNF695, CA1, CYP3A5, CPNE1, CAVIN2, NCOA5, MIR1911, SLC35F5, MDC1,
SURF1, SDE2, C1orf35, MYCBP, KPNB1, UBE2L3, TBC1D23, ZNF564, MUL1, ZNF143, SRSF8, CLASP1, CCS, LRWD1, C8orf82, PPARGC1B, PAPOLA, PDCD6IP, RWDD1, VCPIP1, CCNB1, CCT5, ZNF20, HLTF, GLYCTK,
EIF5, GAR1, HNRNPH3, PPP2CB, FMC1, NPM3, SDHD, LPXN, KCTD5, LARP4, ARHGAP4, CMBL, HSPA5, NDUFB3, TTC39B, MIR4435-2, RPN2, RACGAP1, FOXL2NB, DNAJB9, TEX11, PTGES3, RNF38, SAYSD1, OGN,
TMED1, DCUN1D3, TDP2, SEC13, CYLD, LCA5, IL9R, ZFAND3, PES1, SMG7, DNAJC16, CLCN6, BORCS5, ANKRD24, CCDC61, MPHOSPH10, ENDOD1, ZNF251, ARCN1, AKR1A1, LRGUK, ESPL1, BCS1L, TARDBP, ZNF253,
LRPPRC, RBM4, EID1, RPL26, EME1, DDX21, ZNF205, LOC100506649, ZNF569, ZNF77, ZNF121, STX18, H1-10, NUP43, TMSB4X, PLD6, FBXO4, PYGL, CEP104, LOC100506305, DDX6, NCOR1, BMP10, PRAME, LRRC59,
KIFAP3, COPG1, USP14, EEF1AKMT2, DUS4L, SNHG20, MON1B, PAQR3, EGFL7, OGA, SLF1, UGGT1, NEIL3, FZD1, LYAR, DUSP10, CNPY3, TCEAL8, MYBPC2, ZNF837, PCLAF, DHPS, LMNB1, HTATIP2, MIR29B1,
DMTF1, HROB, BRWD1, CXADR, NCKAP5L, RAD51C, PSMD11, OSBPL2, UTP20, LRRC46, TMEM41A, FOXL2, NOP10, SLC7A11, LMAN2L, SLTM, PLB1, KLHL8, MRPL58, TMEM18, CDC27, MTHFR, WDHD1, LIG4, TRNP1,
IRF6, SLC25A16, NOP58, PTPN11, MAPK6, BNIP3L, RAD23A, LOC100131089, DDOST, LOC652276, TTC1, CSNK2A1, PLEKHJ1, URB2, INO80D, SMYD5, MRPS35, TEDC1, ZNF671, APOC1, PCM1, C1GALT1, MCFD2, TRIP11, COMMD2,
RARS1, TBC1D17, GEMIN8P4, FOXRED1, CEP89, CTNNBIP1, RIN1, YIF1B, GBE1, RSL24D1, TRIM68, MIR2110, TMEM33, UPF1, AIMP2, CACYBP, FYCO1, LOC100128822, ENSA, EDC3, AAAS, C11orf52, C14orf39, UBE2W, CLTC,
LINC00254, DOP1B, NIBAN3, PMS2P3, ATP5MG, FBXL20, CHEK2, SNORD115-47, KIF12, PRKAG1, ATP1A1, CPSF4, NOP56, ZNF681, ZNF267, CD2BP2, FLCN, APIP, ZNF502, FBXL12, LRRC23, PCMT1, TCTN3, TRIP6, COA7,
GFI1B, ZCCHC4, FNDC11, CHCHD2, ZDHHC24, PPP3CC, MRPS18C, ZNF565, SMARCD2, SCNM1, STAT3, PROS1, LINC01547, RPL29, RPL7, TUBGCP5, SEPTIN2, GLRX3, PDCD2L, SLC30A9, THAP8, RAD51AP1, POFUT2, C6orf89, ADGRG7,
AHSP, NWD1, VPS9D1, BTBD9, MTMR6, RBL1, SAMD8, WASF1, FKBP1A-SDCBP2, POLR2B, MRPL4, GEMIN8, DCTN2, TMOD3, CDC26, ATP6V1A, EPPIN, VPS39, LDHA, LARP7, INTS6, NFE2L1, CDON, UBASH3A, CRACR2B,
CNN2, CD72, ZNF260, ATAD2, FKBP1A, CCNG2, TCERG1, ATL3, GNG5, PIGC, ZNF284, RMND1, CR1L, CRACR2A, PAIP2, ZNF83, PPP1R15B, SNX22, TMEM41B, IBTK, GTF2B, ANAPC2, KBTBD6, SYP, DBI,
LOC100287765, SNUPN, CLIC2, CHD1L, APBA3, MAGOH, YTHDF2, MRPL44, CALML4, TNFRSF1B, ATPAF1, AUP1, PANX1, PPP2R3B, EME2, CFAP20, MIR3175, FER1L6, TRAPPC6A, MRPL10, MIR193B, CDC123, TBC1D19, SAT2, ENY2,
TWF2, RANBP10, ZBTB3, TBCA, FUCA2, BUB1, DONSON, GNRHR2, RBM25, DHX57, ABHD10, FBXL15, WDR11, RBMX, CALM1, ABCE1, AP2B1, MIR3978, FTX, CALR3, ARPC4, APMAP, MIR484, MAT2A, CASP10,
STK11IP, ELOVL7, CDCA5, VMP1, FAM216A, PARP14, ERI2, LEMD2, SLC61A1, SRRM3, LAMP1, NUP107, IRF7, PDCD5, SYS1-DBNDD2, ZNF767P, ZNHIT6, PMS1, TTLL13, MIR145, NRAS, IL5RA, ERP29, FAM53C, LOC100505676,
MRPL48, IFT70A, GABARAPL1, C3orf38, LOC145783, CYTH3, NSUN2, BABAM2, LURAP1, SRSF10, RPL30, NOC2L, DHX36, FUNDC1, METAP1D, EXD1, ACO2, HPF1, MIR4453, RANBP1, SLEAR, TBCEL, SIRT2, ATF7IP2, ABCA5,
DNAJC7, GYS1, ULK3, ZNF195, RAB14, PTCD1, PPIG, TOMM5, CCPG1, EPRS1, CCNA2, ARL14EP, EI24, PDIA3, RNASEH2B, CCDC9B, NBR1, LOC400027, YAE1, ANG, NADK2, SNHG5, PRKRA, UBE2L6, KIF21A,
IPO11, MIR762, LBR, VPS25, SETD1A, CEP152, HASPIN, TSLIG3B, TMEM184C, NAPEPLD, UTP14A, CDK11B, UBE2B, GYG1, RCC1, SYT11, CNPPD1, H2BC8, COQ5, KBTBD3, TMEM128, MANBAL, COX7B, LOC440356, CEP43,
VIM, DRC9, ATP2A3, DHDDS, BCAT1, MAPK1, CCDC159, FDX1, PLIN2, LOC100289361, PCNX4, ARV1, ADORA2B, SLC38A9, HPD, IQCB1, NVL, BLZF1, TRAPPC11, ZNF274, SRSF4, WDR48, CYP39A1, CCDC7, COX18

Set: EP300 K562 hg19
